GO term: reelin-mediated signaling pathway
Species: Bos taurus
Database: Gene Ontology annotations
Description: The series of molecular signals initiated by the binding of reelin (a secreted glycoprotein) to a receptor on the surface of a target cell, and ending with the regulation of a downstream cellular process, e.g. transcription.
Identifier: GO:0038026
Synonyms: reeler-mediated signaling pathway; reelin-mediated signal transduction pathway; reelin-mediated signalling pathway
Parent terms: is a cell surface receptor signaling pathway
Aspect: biological process
Evidence codes: IEA electronic annotation; ISS sequence or structural similarity

Genes annotated directly (3):
- PAFAH1B1 (platelet activating factor acetylhydrolase 1b regulatory subunit 1): involved in, IEA; ISS
- FYN (FYN proto-oncogene, Src family tyrosine kinase): involved in, ISS; IEA
- RELN (reelin): involved in, IEA; ISS
